Organism: Homo sapiens
Source: HGNC gene groups

Members (3):
- LIG3 (DNA ligase 3)
- LIG1 (DNA ligase 1)
- LIG4 (DNA ligase 4)

Gene group: DNA ligases (LIG)
References: PMID:33087274.
Identifier: HGNC group 1247
